Structure: tracheal metamere 3
Species: Drosophila melanogaster
Database: Alliance of Genome Resources curated wild-type expression
Description: Segmental unit of the tracheal system that is mainly found in abdominal segment 1.
Identifier: FBbt:00005028
Synonyms: Tr3
Parent terms: is a dorsal ectoderm derivative; is a abdominal tracheal metamere

Genes expressed here (2):
- exd (extradenticle): (third instar larval stage, immunohistochemistry) PMID:18455715
- hth (homothorax): (third instar larval stage, immunohistochemistry) PMID:18455715
